# regulation of supramolecular fiber organization

Organism: Xenopus tropicalis
Source: Gene Ontology annotations
Aspect: biological process
Evidence codes: IEA electronic annotation

Any process that modulates the frequency, rate or extent of supramolecular fiber organization.

Genes annotated directly (1):
- itgb1 (integrin subunit beta 1): acts upstream of or within, IEA

Further genes annotated to more specific terms (133):
- add3 (adducin 3)
- arfip2 (ARF interacting protein 2)
- ssh1 (slingshot protein phosphatase 1)
- asb2 (ankyrin repeat and SOCS box containing 2)
- kank4 (KN motif and ankyrin repeat domains 4)
- arhgef10l (Rho guanine nucleotide exchange factor 10 like)
- tmod2 (tropomodulin 2)
- synpo2l (synaptopodin 2-like)
- kank1 (KN motif and ankyrin repeat domains 1)
- cttn (cortactin)
- tmod1 (tropomodulin 1)
- LOC101734770 (mucin-2-like)
- synpo (synaptopodin)
- arpc5 (actin related protein 2/3 complex subunit 5)
- cdc42ep4 (CDC42 effector protein 4)
- capg (capping protein (actin filament), gelsolin-like)
- spast (spastin)
- cdc42ep2 (CDC42 effector protein 2)
- plekhg2 (pleckstrin homology and RhoGEF domain containing G2)
- cyfip2 (cytoplasmic FMR1 interacting protein 2)
- gmfg (glia maturation factor, gamma)
- capza2 (capping actin protein of muscle Z-line subunit alpha 2)
- hcls1 (hematopoietic cell-specific Lyn substrate 1)
- LOC101730247 (dual specificity testis-specific protein kinase 1)
- arhgap28 (Rho GTPase activating protein 28)
- XB5901009 (uncharacterized XB5901009)
- ssh3 (slingshot protein phosphatase 3)
- drg1 (developmentally regulated GTP binding protein 1)
- obscn (obscurin, cytoskeletal calmodulin and titin-interacting RhoGEF)
- cyria (CYFIP related Rac1 interactor A)
- sptbn2 (spectrin, beta, non-erythrocytic 2)
- slain1 (SLAIN motif family member 1)
- hip1 (huntingtin interacting protein 1)
- apc (adenomatous polyposis coli)
- avil (advillin)
- arhgap40 (Rho GTPase activating protein 40)
- twf1 (twinfilin actin binding protein 1)
- pick1 (protein interacting with PRKCA 1)
- cracd (capping protein inhibiting regulator of actin dynamics)
- flii (FLII actin remodeling protein)
- wasf1 (WASP family member 1)
- vasp (vasodilator stimulated phosphoprotein)
- cyrib (CYFIP related Rac1 interactor B)
- dbn1 (drebrin 1)
- limk1 (LIM domain kinase 1)
- cdc42ep1 (CDC42 effector protein 1)
- carmil1 (capping protein regulator and myosin 1 linker 1)
- washc5 (WASH complex subunit 5)
- fchsd2 (FCH and double SH3 domains 2)
- gsn (gelsolin)
- fhod3 (formin-like 3)
- gmfb (glia maturation factor, beta)
- ppm1f (protein phosphatase, Mg2+/Mn2+ dependent 1F)
- mtss1 (metastasis suppressor 1, gene 1)
- naa80 (N(alpha)-acetyltransferase 80, NatH catalytic subunit)
- lmod2 (leiomodin 2)
- carmil3 (capping protein regulator and myosin 1 linker 3)
- LOC100491722
- svil (supervillin)
- nck2 (NCK adaptor protein 2)
- vil1 (villin 1)
- kank3 (KN motif and ankyrin repeat domains 3)
- ankrd53 (ankyrin repeat domain 53)
- rhpn1 (rhophilin, Rho GTPase binding protein 1)
- sptbn1 (spectrin, beta, non-erythrocytic 1)
- LOC100496020 (adseverin)
- wasf2 (WAS protein family member 2)
- clip1 (CAP-Gly domain containing linker protein 1)
- nck1 (NCK adaptor protein 1)
- sptbn4 (spectrin, beta, non-erythrocytic 4)
- cyfip1 (cytoplasmic FMR1 interacting protein 1)
- camsap1 (calmodulin regulated spectrin associated protein 1)
- LOC100485322 (brain-specific angiogenesis inhibitor 1-associated protein 2)
- bmerb1 (bMERB domain containing 1)
- twf2 (twinfilin actin binding protein 2)
- pfn1 (profilin 1)
- capzb (capping actin protein of muscle Z-line subunit beta)
- pfn2 (profilin 2)
- apc2 (adenomatosis polyposis coli 2)
- ttn (titin)
- hip1r (huntingtin interacting protein 1 related)
- map1s (microtubule associated protein 1S)
- fhod1 (formin homology 2 domain containing 1)
- camsap2 (calmodulin regulated spectrin associated protein family member 2)
- add2 (adducin 2)
- kank2 (KN motif and ankyrin repeat domains 2)
- brk1 (BRICK1, SCAR/WAVE actin-nucleating complex subunit)
- inpp5j (inositol polyphosphate-5-phosphatase J)
- baiap2 (BAI1-associated protein 2)
- cotl1 (coactosin-like F-actin binding protein 1)
- evl (Enah/Vasp-like)
- ssh2 (slingshot protein phosphatase 2)
- ap1ar (adaptor related protein complex 1 associated regulatory protein)
- abitram (actin binding transcription modulator)
- arhgef10 (Rho guanine nucleotide exchange factor 10)
- hax1 (HCLS1 associated protein X-1)
- lmod1 (leiomodin 1)
- arpc5l (actin related protein 2/3 complex subunit 5-like)
- cdc42ep5 (CDC42 effector protein 5)
- lmod3 (leiomodin 3)
- arfip1 (ARF interacting protein 1)
- plekhh2 (pleckstrin homology, MyTH4 and FERM domain containing H2)
- baiap2l1 (BAI1 associated protein 2 like 1)
- fchsd1 (FCH and double SH3 domains 1)
- limch1 (LIM and calponin homology domains 1)
- camsap3 (calmodulin regulated spectrin associated protein family member 3)
- scin (scinderin)
- rhpn2 (rhophilin, Rho GTPase binding protein 2)
- arpin (actin related protein 2/3 complex inhibitor)
- sptb (spectrin beta, erythrocytic)
- LOC733735
- arhgap18 (Rho GTPase activating protein 18)
- capza1 (capping actin protein of muscle Z-line subunit alpha 1)
- XB5822256 (provisional ortholog of CDC42 effector protein 2)
- dbnl (drebrin like)
- ckap2 (cytoskeleton associated protein 2)
- map1b (microtubule associated protein 1B)
- mtpn (myotrophin)
- synpo2 (synaptopodin 2)
- vill (villin like)
- add1 (adducin 1)
- baiap2l2 (BAI1 associated protein 2 like 2)
- ppm1e (protein phosphatase, Mg2+/Mn2+ dependent 1E)
- tmod3 (tropomodulin 3)
- mapre1 (microtubule associated protein RP/EB family member 1)
- tmod4 (tropomodulin 4)
- wasf3 (WAS protein family member 3)
- cdc42ep3 (CDC42 effector protein 3)
- tbcd (tubulin folding cofactor D)
- clasp1 (cytoplasmic linker associated protein 1)
- slain2 (SLAIN motif family member 2)
- asap3 (ArfGAP with SH3 domain, ankyrin repeat and PH domain 3)
- map1a (microtubule associated protein 1A)

Identifier: GO:1902903
Parent terms: is a regulation of cellular component organization
Regulates: regulates supramolecular fiber organization
Child terms with annotated genes: regulation of microtubule polymerization (8); regulation of microtubule depolymerization (12); regulation of sarcomere organization (2); regulation of actin filament organization (111); negative regulation of supramolecular fiber organization (55); positive regulation of supramolecular fiber organization (44)
